Classical swine fever virus - Brescia: curated Gene Ontology annotations
Source: UniProt-GOA
Evidence codes: IDA direct assay; IMP mutant phenotype; IPI physical interaction; ISS sequence or structural similarity

host cell cytoplasm (cellular component, GO:0030430)
- P21530 (Genome polyprotein): located in, ISS; located in, IDA PMID:18632959

host cell nucleus (cellular component, GO:0042025)
- P21530: located in, IDA PMID:18632959

host cell surface (cellular component, GO:0044228)
- P21530: located in, ISS

virion membrane (cellular component, GO:0055036)
- P21530: located in, ISS

regulation of intermediate filament polymerization (biological process, GO:0030839)
- P21530: involved in, IMP PMID:21262517

regulation of membrane tubulation (biological process, GO:1903525)
- P21530: involved in, IMP PMID:21262517

viral genome replication (biological process, GO:0019079)
- P21530: involved in, IDA PMID:25010283

viral release from host cell (biological process, GO:0019076)
- P21530: involved in, IMP PMID:20800867

protein binding (molecular function, GO:0005515)
- P21530: enables, IPI with UniProtKB:P25963 PMID:18632959; enables, IPI with UniProtKB:Q08353 PMID:18632959; enables, IPI with UniProtKB:I3LSZ1 PMID:20800867
